margin
Homo sapiens, Harmonizome dataset GeneRIF Biological Term Annotations

Set type: biological term
Association: gene-biological term associations from literature-supported statements describing functions of genes
Measurement: association by literature curation

Genes (37):
APEX1 DOK7 CASP3 MMP10 TERT NLRP1 MGMT CCL20 CDC6 CXCR3 CCL19 EGFR MMP1 IL6 CD55 TGFB1 BIRC5 POU5F1 CD44 MMP9 TP53 HIF1A LTO1 DAPK1 CCR5
VEGFC MKI67 KRT16 BMP7 EIF4E CCND2 SDC1 LIMS1 CDC42 DPP4 MYC LGALS1
